Organism: Homo sapiens
Source: Harmonizome dataset InterPro Predicted Protein Domain Annotations
Set type: protein domain
Association: protein-protein domain associations by sequence similarity to domain signatures
Measurement: association by computational motif search

Genes (10):
- ARMC10 (armadillo repeat containing 10)
- ARMC12 (armadillo repeat containing 12)
- ARMCX1 (armadillo repeat containing X-linked 1)
- ARMCX2 (armadillo repeat containing X-linked 2)
- ARMCX3 (armadillo repeat containing X-linked 3)
- ARMCX5 (armadillo repeat containing X-linked 5)
- ARMCX5-GPRASP2 (ARMCX5-GPRASP2 readthrough)
- ARMCX6 (armadillo repeat containing X-linked 6)
- GPRASP1 (G protein-coupled receptor associated sorting protein 1)
- GPRASP3 (G protein-coupled receptor associated sorting protein family member 3)

Set: Armadillo repeat-containing domain
Link: https://www.ebi.ac.uk/interpro/entry/IPR006911
